African swine fever virus strain E-70/MS44: curated Gene Ontology annotations
Source: UniProt-GOA
Evidence codes: ISS sequence or structural similarity

host cell endoplasmic reticulum (cellular component, GO:0044165)
- LMW5-HL (Apoptosis regulator Bcl-2 homolog): located in, ISS

host cell mitochondrion (cellular component, GO:0033650)
- LMW5-HL: located in, ISS
